BL1042 (AGAP1)
Homo sapiens, Harmonizome dataset NURSA Protein Complexes

Set type: protein complex
Association: protein-protein complex associations by identification of protein in complex recovered using IP-MS
Measurement: protein complex by immuno-precipitation followed by mass spectrometry

Genes (267):
HSPA1A, MARS1, B3GLCT, NDRG1, PNPLA7, NIBAN2, HSPA8, TCOF1, SPAG5, FKBP15, PCBP3, AHNAK, MIDEAS, NPM1, ABCF1, TANC2, DDX5, VIM, CCT7, DDX56, DNM2, PRDX1, NELFCD, IPO8, HRNR,
NAT10, RUVBL1, KPNA3, CNOT2, H2BC8, SYDE1, SPATS2, ZC3H13, MAP7, NELFB, PPFIA1, SEPTIN9, PPP2R1B, GTF2I, KARS1, RANGAP1, TARDBP, CUL4B, CASK, HSPA6, TTK, NF1, COG5, KLHL11, SEC23A,
ARHGAP24, TRIP13, CCT6A, TUBB2A, PABPC1, UBA1, UBAP2L, MOB1A, CNOT10, TUBB4B, CDK19, PKP3, NUMA1, TOP2B, RFC4, TRIM28, TRIP11, RFC2, GCN1, FLNA, HSPB1, PLA2G4A, LRRC40, BAG6, IARS1,
DLG5, KIFC1, EEF1G, RBM26, SRRM2, WNK1, NUCLEOLIN, UBQLN4, KPNA2, QARS, CKAP5, MAD1L1, YWHAQ, XRCC6, KIF11, SH3RF3, DAB2, ACTB, CCT4, TOP2A, IQGAP1, USO1, FHL3, AGAP3, CAPNS1,
SNRNP200, MATR3, TBC1D15, VPS53, WRNIP1, KIAA0040, MTMR3, UBE2K, EPRS1, HSP90B1, HSPA2, TUBA4A, EIF4A3, GOLGA4, TPR, HNRNPU, DIAPH1, C4B, FEN1, SDCCAG8, PLOD2, DSG1, ESCO1, HSPBP1, TANC1,
MTCL1, RRM2, TUBB, GIGYF2, TCP1, MKI67, SMC2, HSPA1L, YBX1, DCD, PRRC2A, POLDIP3, EEF1A1, EIF4G2, SF3B4, RPLP0, COPG1, PCBP2, PPP2R1A, PICALM, ACTG2, SMARCC2, HSP90AA1, CLASP1, KIF1A,
RFC3, HSPD1, WDR37, CLIP1, EIF3L, ARFGAP3, ANXA7, CLIP2, IPO5, CAPG, DNM1L, CSE1L, TUBB3, RAB3GAP2, MARK2, CCT2, TBC1D4, IPO4, CRTC3, CAD, HNRNPK, RAVER1, PFKP, QPRT, SCYL2,
PCMT1, NFATC2IP, TNPO1, DDX46, RIF1, RARS1, EIF4G1, NUDC, CCT8, ARHGEF2, GTF2IRD2B, ACTG1, SLC25A23, EIF4A2, ELAVL1, NUP93, PARP1, ZC3HAV1, MAGED2, NUP214, PACS1, RIN1, RUVBL2, CTNND1, LARS1,
FASN, HSP90AB1, PDCD6IP, CNOT1, PCMTD1, CLINT1, DIAPH3, ZNF331, TRIM25, SEC16A, HSPA5, TCP11L1, HAS1, RPS4X, GNL3L, MYO1E, PATL1, SMARCE1, FNBP1L, MYH9, PTBP1, SUPT20H, TUBA1B, HDLBP, ANKHD1-EIF4EBP3,
NCDN, CLASP2, TUBB6, RBM17, KPNB1, GAPDH, ARFGAP2, PUM1, DDX3X, AHSA1, XPO1, NCAPH, PDXDC1, DIAPH2, RPA1, HNRNPM, AGAP1, NSUN2, HSPA1B, G3BP1, SP1, IPO9, RIC8A, CCT3, COPB1,
RPL19, FUBP3, CCAR2, LMNA, PCBP1, TSC2, TUBA3E, PHGDH, UCHL3, OXSR1, XPOT, DSP, API5, FAM91A1, TLN1, PLIN3, DYNC1H1
